Organism: Homo sapiens
Source: Enrichr library Rummagene signatures
Set type: gene sets mined from supplementary tables of open-access papers
Resource: https://rummagene.com/

Labelled up (205):
CTH, AARS1, STXBP5L, SREBF2, MNDA, PPP1R15A, OCLN, CXCL1, ACBD3, GTPBP2, CBLB, CDKN1A, PLEKHM1, NSUN6, F11R, DDIT3, SAT1, IL2, HDAC5, RAPGEF2, GDF15, LYL1, KDM4A, AKAP12, SEMA3B,
HSPA5, SGPL1, PIP4K2A, COMMD3, TRIB3, MAP1LC3B2, CDKN1C, TRAK1, LNPEP, TRIM2, ATF6, PML, RETREG1, SLC11A1, CXCL3, WIPF1, CREB3L2, STAB2, SLC7A1, DDIT4, MTMR11, ISG20, PDZK1, IL33R, RRAGC,
CDON, SLC17A5, PDZK1P1, PI4K2A, GRB10, MSMO1, KAT6B, MAP1LC3B, SDF2L1, CTBP2, TONSL, PDIA4, CRYBA2, CARS1, ARHGEF2, CSPG4, HMOX1, SYNGR1, ASNS, ZNF205, SLC16A3, WIPI1, DLGAP4, SLC7A11, PDIA5,
AGPAT4, CFAP69, FERMT2, AGR2, PMAIP1, IL24, DNAJC3, CEBPG, CCRL2, SEC24A, HSP90B1, PBXIP1, ADRB2, PDGFA, KLF13, MT1X, ENTPD1, ARHGAP24, MT2A, ETV5, ELF3, ADRA1D, AQP3, CDK17, EGR1,
ARHGEF26, PRPH, ADGRF5, PRKCE, RBM19, ZFP36, SLC7A5, EIF2AK3, HMOX2, NR1H4, PRRC1, SLC4A7, TCP11L1, NPC1, PIK3IP1, EN1, CD22, PGM3, AKAP8L, FA2H, AMIGO2, GABARAPL1, NIBAN1, PNRC1, MAPK7,
AHNAK, OVOL2, HERPUD1, STC1, CCNG2, SQSTM1, ST3GAL6, DCTN1, GFPT1, SEL1L, NDRG1, STC2, KCNK1, MMP14, ABCC2, HRK, ITGA2, SNN, SLC3A2, CITED2, MCTP1, GID4, PABPN1, HBP1, TPM4,
PRKAA2, TRANK1, JUND, FADS3, CARD10, WNT7B, SLC38A1, TMEM50B, FICD, RALA, SH3TC1, MANF, TMF1, CLDN14, ATF3, AKAP13, MEGF9, TFPI, CD55, FST, PPP1R3C, CXCL2, LYPD3, LYST, CEP170B,
APOE, LCN2, CDK2AP2, ICA1, MMP1, GABARAPL3, DIPK1A, MAP7, KDM7A, ANG, WDR19, SQLE, KLHL24, PYHIN1, NUPR1, PIP, PIK3CD, MECOM, CEBPB, ATXN1, ICAM1, IFNAR2, INSIG1, HYOU1, KLF6,
CALR, NEU1, TM4SF1, PLEKHF1, HSP90B2P

Set: PMC7075969-42003 2020 833 MOESM8 ESM.xlsx-Up-regulated Signature Probes-Unnamed 1
Study: PMC7075969
